Organism: Nakaseomyces glabratus CBS 138
Source: Gene Ontology annotations
Aspect: biological process
Evidence codes: IGI genetic interaction; IMP mutant phenotype

Genes annotated directly (12):
- AWP12 (beta strand repeat-containing protein): acts upstream of or within, IMP PMID:40973158
- AWP13 (AWP13): acts upstream of or within, IMP PMID:40973158
- BRE1 (E3 ubiquitin-protein ligase BRE1): acts upstream of or within, IMP PMID:40850399
- CAGL0H07469g: acts upstream of or within, IMP PMID:40973158
- CAGL0K10164g: acts upstream of or within, IMP PMID:40973158
- FUS3 (mitogen-activated serine/threonine-protein kinase FUS3): acts upstream of or within, IGI PMID:39475321
- HAA1 (Haa1p): acts upstream of or within, IMP PMID:40973158
- KSS1 (mitogen-activated serine/threonine-protein kinase KSS1): acts upstream of or within, IGI PMID:39475321
- RAD6 (E2 ubiquitin-conjugating protein RAD6): acts upstream of or within, IMP PMID:40850399
- STE12: acts upstream of or within, IMP PMID:39475321
- UPC2A: acts upstream of or within, IMP PMID:39714155
- ZAP1 (Zap1p): acts upstream of or within, IMP PMID:39494883

Further genes annotated to more specific terms (9):
- AWP14
- CAN1
- EPA3 (EPA3)
- EPA6 (EPA6)
- MSS11 (Mss11p)
- RIF1 (DNA-binding protein RIF1)
- SIR4 (chromatin-silencing protein SIR4)
- TPO1_2 (MFS transporter)
- YAK1 (serine/threonine protein kinase YAK1)

GO term: biofilm formation
A process in which planktonically growing microorganisms grow at a liquid-air interface or on a solid substrate under the flow of a liquid and produce extracellular polymers that facilitate matrix formation, resulting in a change in the organisms' growth rate and gene transcription.
Identifier: GO:0042710
Parent terms: is a aggregation of unicellular organisms
Child terms with annotated genes: single-species biofilm formation (8); submerged biofilm formation (6)
